FGB (Homo sapiens): relations recorded in MSigDB transcription factor motif sets

FGB has its expression controlled by CEBPB; FOXC1; HNF1A; IRF1; MEF2A; PITX2.